NONHSAG029656
Homo sapiens, miEAA, NPInter mature

microRNAs (3):
hsa-miR-340-5p, hsa-miR-329-3p, hsa-miR-362-5p
